# Trophoblast_stem_cell

Organism: Homo sapiens
Source: Enrichr library Jensen TISSUES
Set type: genes or proteins expressed in a tissue or cell type
Resource: http://tissues.jensenlab.org/

Genes (19):
- ASCL2 (achaete-scute family bHLH transcription factor 2)
- CDX2 (caudal type homeobox 2)
- ELF5 (E74 like ETS transcription factor 5)
- EOMES (eomesodermin)
- ESRRB (estrogen related receptor beta)
- ETS2 (ETS proto-oncogene 2, transcription factor)
- FBXL12 (F-box and leucine rich repeat protein 12)
- FGF4 (fibroblast growth factor 4)
- GJB3 (gap junction protein beta 3)
- GJB5 (gap junction protein beta 5)
- H2AB1 (H2A.B variant histone 1)
- H2AZ1 (H2A.Z variant histone 1)
- MBD3 (methyl-CpG binding domain protein 3)
- OSBPL5 (oxysterol binding protein like 5)
- POU5F1 (POU class 5 homeobox 1)
- PRKAA1 (protein kinase AMP-activated catalytic subunit alpha 1)
- SFMBT2 (Scm like with four mbt domains 2)
- TEAD4 (TEA domain transcription factor 4)
- TFAP2C (transcription factor AP-2 gamma)
